Relations of Homo sapiens RPP25 in MSigDB transcription factor motif sets, through Pathway Commons

RPP25 has its expression controlled by HOXA4; HOXA9; MEIS1; TLX2; VSX1.